Organism: Mus musculus
Source: RegNetwork

Targets (4):
- Hnf1a (HNF1 homeobox A)
- Pah (phenylalanine hydroxylase)
- Pcbd1 (pterin 4 alpha carbinolamine dehydratase/dimerization cofactor of hepatocyte nuclear factor 1 alpha (TCF1) 1)
- Qdpr (quinoid dihydropteridine reductase)

Regulator: Pcbd2 (pterin 4 alpha carbinolamine dehydratase/dimerization cofactor of hepatocyte nuclear factor 1 alpha (TCF1) 2)
